# HP_PSEUDOARTHROSIS

Organism: Homo sapiens
Source: MSigDB 2026.2.Hs, Human Phenotype Ontology

Pseudoarthrosis. A pathologic entity characterized by a developmental defect in a long bone leading to bending and pathologic fracture, with inability to form a normal bony callus with subsequent fibrous nonunion, leading to the pseudarthrosis (or \false joint\). [https://orcid.org/0000-0002-0736-9199]

Members (11):
CBFB CCDC134 EFNB1 FGFR1 MET MYF5 NF1 SLC6A1 SLC6A11 WNT7A ZMPSTE24

Exact source: HP:0005864
